Apnea
Rattus norvegicus, Rat Genome Database disease ontology annotations

A transient absence of spontaneous respiration.

Identifier: DOID:9004992
Synonyms: Apneas
Parent terms: is a Respiratory Signs and Symptoms; is a Respiration Disorders
Child terms with annotated genes: sleep apnea (194); congenital myasthenic syndrome 6 (1); Butyrylcholinesterase Deficiency (2)
Evidence codes: IMP mutant phenotype; ISO sequence orthology

Genes annotated directly (30):
- Abcc9 (ATP binding cassette subfamily C member 9): ISO from ClinVar PMID:22608503
- Adnp (activity-dependent neuroprotector homeobox): ISO from ClinVar PMID:24531329
- Ago2 (argonaute RISC catalytic component 2): ISO from ClinVar PMID:25741868
- Alg8 (ALG8, alpha-1,3-glucosyltransferase): ISO from ClinVar PMID:23806237
- Arid1b (AT-rich interaction domain 1B): ISO from ClinVar PMID:25741868
- Arx (aristaless related homeobox): ISO from ClinVar PMID:25741868
- Atp1a3 (ATPase Na+/K+ transporting subunit alpha 3): ISO from ClinVar PMID:25741868
- Bche (butyrylcholinesterase): ISO from CTD PMID:1058931
- Dot1l (DOT1 like histone lysine methyltransferase): ISO from ClinVar PMID:37827158
- Dync2i1 (dynein 2 intermediate chain 1): ISO from ClinVar PMID:25741868
- F11 (coagulation factor XI): ISO from ClinVar PMID:15026311
- F7 (coagulation factor VII): ISO from ClinVar PMID:25741868
- Fgd1 (FYVE, RhoGEF and PH domain containing 1): ISO from ClinVar PMID:11093277
- Foxg1 (forkhead box G1): ISO from ClinVar PMID:19564653
- Gldc (glycine decarboxylase): ISO from ClinVar PMID:28492532
- Hdac4 (histone deacetylase 4): ISO from ClinVar PMID:10958686
- Htr1a (5-hydroxytryptamine receptor 1A): ISO from CTD PMID:10640309
- Kcnq2 (potassium voltage-gated channel subfamily Q member 2): ISO from ClinVar PMID:25741868
- Notch1 (notch receptor 1): ISO from ClinVar PMID:25741868
- Phox2b (paired-like homeobox 2b): ISO from ClinVar PMID:25741868
- Pogz (pogo transposable element derived with ZNF domain): ISO from ClinVar PMID:25741868
- Pura (purine rich element binding protein A): ISO from ClinVar PMID:25439098
- Scn2a (sodium voltage-gated channel alpha subunit 2): ISO from ClinVar PMID:23708187
- Slc6a5 (solute carrier family 6 member 5): ISO from CTD PMID:25480793
- Sptan1 (spectrin, alpha, non-erythrocytic 1): ISO from ClinVar PMID:28492532
- Stxbp1 (syntaxin binding protein 1): ISO from ClinVar PMID:18414213
- Tph2 (tryptophan hydroxylase 2): IMP PMID:34228894
- Traf7 (TNF receptor associated factor 7): ISO from ClinVar PMID:25741868
- Trpa1 (transient receptor potential cation channel, subfamily A, member 1): treatment, IMP PMID:23384628
- Trpv1 (transient receptor potential cation channel, subfamily V, member 1): treatment, IMP PMID:23384628

Genes annotated directly: ISO from ClinVar (8):
- Afg3l2 (AFG3 like matrix AAA peptidase subunit 2)
- Bcor (BCL6 co-repressor)
- Champ1 (chromosome alignment maintaining phosphoprotein 1)
- Hdac8 (histone deacetylase 8)
- Rad54l2 (RAD54 like 2)
- Smarcc2 (SWI/SNF related BAF chromatin remodeling complex subunit C2)
- Son (SON DNA and RNA binding protein)
- Usp7 (ubiquitin specific peptidase 7)

Further genes annotated to more specific terms (188):
Abcb1a Abcb1b Ace Actb Adar Adipoq Adora1 Adrb1 Aff3 Afg2b Agtpbp1 Alms1 Alx4 Ank3 Ankrd11 Apoe App Arhgef9 Arid1a Armc9 Arv1 Asxl2 Atn1 Baz2b Bdnf
Bicd2 Bmp7 Brsk2 Cacna1a Camk2b Camk2d Cask Ccl2 Ccl5 Chat Chd2 Chd4 Chd7 Chd8 Col2a1 Col4a1 Col6a1 Cox20 Cplane1 Crebbp Crp Csnk2a1 Ctcf Ctsk Ctss
Cxcl6 Cyba Cysltr1 Cysltr2 Ddc Ddx3x Dennd5b Edn1 Edn3 Ednra Ehmt1 Eif2s3 Eif5a Eln Fgfr3 Flvcr1 Gata4 Gc Gch1 Gdnf Ghrh Ghrl Ghsr Gli2 Gnas
Gnptab Hbb-b1 Hcrt Hecw2 Hgsnat Hmox1 Hp Htr2c Icam1 Ids Il10 Il18 Il1b Il1rl1 Il33 Il6 Il6r Ino80 Ins2 Itpr1 Kcna1 Kdm5b Kif5b Kif7 Kmt2a
Kmt2c Las1l Lbx1 Lep Lepr Lins1 Ltc4s Magel2 Mapt Mecp2 Megf10 Mettl23 Mmp9 mt-Nd5 Mtor Muc1 Myo1h Nalcn Nav3 Nexmif Ngf Nos2 Nos3 Notch2 Npc1
Nr3c1 Nrg1 Nrp2 Nsd1 Ntrk1 Phip Pik3ca Pla2g7 Poc1a Prr12 Ptch1 Ptgs2 Ptx3 Puf60 Qrich1 Rela Ret Rtn4ip1 S100b Satb2 Scn5a Sdhd Selenon Serpine1 Sftpb
Shank3 Slc12a2 Slc17a5 Slc2a10 Slc30a9 Slc35a2 Slc6a4 Slc9a3 Spop Stat1 Stx1b Surf1 Tac1 Tacr1 Tardbp Tbcd Tbp Tbx1 Tlx3 Tmem208 Tnf Tnfrsf1a Trappc4 Tsc2 Ttn
Tubb2a Tubb4a Ugp2 Unc80 Vars2 Vdr Wdr20 Wdr26 Wdr44 Wnk3 Ypel3 Zbtb18 Zfx
